Mapk9
Mus musculus, miEAA, miRTarBase mature

microRNAs (3):
mmu-miR-26a-5p mmu-miR-149-5p mmu-miR-136-5p
